CD4+ Effector Memory T 4 CL0001044
Homo sapiens, Enrichr library Azimuth Cell Types 2021

Set type: marker genes of a cell type
Resource: https://azimuth.hubmapconsortium.org/

Genes (10):
CD40LG, KLRB1, CD244, CCR9, ODF2L, SLC4A4, TMIGD2, IL7R, KDF1, DPP4
